Organism: Mus musculus
Source: Alliance of Genome Resources disease annotations
Evidence codes: TAS traceable author statement

Associated genes (1):
- Ift140 (intraflagellar transport 140): implicated, TAS (Ift140<cauli>) PMID:24009529

Disease: asphyxiating thoracic dystrophy 1
An asphyxiating thoracic dystrophy associated with variation in the region 15q13.
Identifier: DOID:0110085
Synonyms: asphyxiating thoracic chondrodystrophy; asphyxiating thoracic dysplasia; ATD1; chondroectodermal dysplasia-like syndrome; infantile thoracic dystrophy; short-rib thoracic dysplasia 1 with or without polydactyly
Parent terms: is a asphyxiating thoracic dystrophy; is a autosomal recessive disease; is a Ellis-Van Creveld syndrome
